# tyrosinase activity

Organism: Sus scrofa
Source: Gene Ontology annotations
Aspect: molecular function
Evidence codes: IBA biological aspect of ancestor; IEA electronic annotation

Catalysis of the reaction: L-tyrosine + O2 = L-DOPAquinone + H2O. This reaction can use both monophenols (such as tyrosine) and catechols (o-diphenols) as substrates.

Genes annotated directly (2):
- TYR (tyrosinase): enables, IEA
- TYRP1 (tyrosinase related protein 1): enables, IBA; IEA

Identifier: GO:0004503
Synonyms: L-tyrosine monooxygenase activity; monophenol monooxygenase activity; monophenol oxygenase
Parent terms: is a oxidoreductase activity, acting on paired donors, with incorporation or reduction of molecular oxygen, another compound as one donor, and incorporation of one atom of oxygen
